Gene list: cilium assembly (GO:0060271)
Species: Caenorhabditis elegans
Database: WormEnrichr library Coexpression Predicted GO Biological Process 2018
Set type: genes predicted for the term from their co-expression with genes already linked to it

Genes (200):
plx-2, mks-6, cpna-5, unc-115, mks-3, jbts-14, che-12, ces-1, srh-127, lpr-6, Y57G11C.22, gcy-33, nipi-4, che-2, bug-1, cmk-1, cdkl-1, atgp-1, ift-81, gsa-1, ptb-1, cup-4, mcp-1, unc-36, kin-29,
F48F7.3, ceh-48, acr-12, dyf-18, acy-1, lgc-28, nphp-4, vps-25, mps-2, sfrp-1, B0198.3, lgc-4, lin-11, ift-139, zag-1, ric-19, egl-30, ric-3, dhhc-11, twk-31, sym-2, unc-30, lim-7, bro-1, unc-6,
kap-1, ets-5, unc-86, lgc-23, twk-11, tbc-18, bbs-1, ikb-1, slc-17.1, nsy-4, bus-17, mec-7, lgc-39, ceh-34, syg-1, rabr-1, unc-14, tbx-2, dsc-1, bus-18, lpr-4, egl-38, unc-42, jkk-1, mksr-2,
twk-35, K07C11.10, srh-25, dyf-6, twk-43, ift-74, xbx-1, rab-28, ceh-28, dma-1, C56G2.4, pha-2, sad-1, cka-2, ift-20, lgc-20, ptp-3, strm-1, mec-3, galt-1, mls-1, mig-17, W09D10.5, lim-4, F10E7.9,
sup-9, unc-38, marc-4, gcy-8, egl-46, ceh-22, ifta-2, mig-1, fmi-1, cav-2, mdl-1, F57B9.1, B0205.4, F14B4.1, ser-2, arl-3, unc-41, osm-12, madd-4, Y67D8C.9, twf-2, sol-1, dyf-1, bbs-2, che-13,
fax-1, bbs-8, hlh-15, syd-1, daf-19, Y71F9AR.2, pag-3, T09F5.1, mapk-15, hch-1, calf-1, rgs-3, mksr-1, mab-21, ldb-1, tmem-231, exc-5, jnk-1, glr-1, ttx-1, hlh-6, mks-1, rrc-1, ins-6, osm-6,
ZK792.7, ast-1, vab-3, rhgf-2, cdh-3, mks-5, hlh-13, ifta-1, slo-1, rgs-1, glr-8, nab-1, mks-2, sgn-1, lad-2, ceh-31, ceh-6, lpr-1, lin-44, his-41, exc-7, lgc-27, daf-10, F26E4.3, abch-1,
ehn-3, stn-1, tmem-218, acr-14, che-3, aptf-1, dep-1, gcy-36, hlh-34, F47G4.4, lgc-26, unc-3, nphp-1, che-11, osm-5, lgc-25, clhm-1, mab-9, tba-6, inpp-1, nmgp-1, phy-4, gcy-32, dyf-2, ccep-290
